GO term: Golgi cisterna membrane
Species: Aspergillus nidulans FGSC A4
Database: Gene Ontology annotations
Description: The lipid bilayer surrounding any of the thin, flattened compartments that form the central portion of the Golgi complex.
Identifier: GO:0032580
Synonyms: Golgi apparatus cisterna membrane; Golgi stack membrane
Parent terms: is a organelle membrane; part of Golgi cisterna
Child terms with annotated genes: Golgi cis cisterna membrane (2)
Aspect: cellular component
Evidence codes: IBA biological aspect of ancestor; IEA electronic annotation

Genes annotated directly (2):
- ANIA_03692 (rhomboid family protein): is active in, IBA
- ANIA_05705 (GOLPH3/VPS74 family protein): located in, IEA

Further genes annotated to more specific terms (2):
ANIA_01076, ANIA_05347
